# gastritis

Organism: Xenopus laevis
Source: Alliance of Genome Resources disease annotations
Evidence codes: IEA electronic annotation

A stomach disease that is an inflammation of the lining of the stomach.

Associated genes (5):
- arpc1b.L (actin related protein 2/3 complex subunit 1B L homeolog): implicated via orthology, IEA based on ARPC1B (Hsa)
- arpc1b.S (actin related protein 2/3 complex subunit 1B S homeolog): implicated via orthology, IEA based on ARPC1B (Hsa)
- gstm1.S (glutathione S-transferase mu 1 S homeolog): implicated via orthology, IEA based on GSTM1 (Hsa)
- cxcl8a.S (C-X-C motif chemokine ligand 8a gene 1 S homeolog): implicated via orthology, IEA based on CXCL8 (Hsa)
- cxcl8a.L (C-X-C motif chemokine ligand 8a gene 1 L homeolog): implicated via orthology, IEA based on CXCL8 (Hsa)

Further genes annotated to more specific terms (4):
atp4b.L atp4b.S jak2.L jak2.S

Identifier: DOID:4029
Synonyms: Gastritides
Parent terms: is a gastroenteritis; is a stomach disease
Child terms with annotated genes: bacterial gastritis (4); atrophic gastritis (2)
